Organism: Homo sapiens
Source: Harmonizome dataset PFOCR Pathway Figure Associations 2024
Set type: pathway
Association: protein-pathway associations extracted from figures in published literature
Measurement: association by literature curation

Genes (7):
- LPCAT3 (lysophosphatidylcholine acyltransferase 3)
- ACSL4 (acyl-CoA synthetase long chain family member 4)
- POR (cytochrome p450 oxidoreductase)
- CGAS (cyclic GMP-AMP synthase)
- GPX4 (glutathione peroxidase 4)
- ATM (ATM serine/threonine kinase)
- SLC7A11 (solute carrier family 7 member 11)

Gene list: PMC10375783__F2
Ferroptosis: a novel regulated cell death participating in cellular stress response, radiotherapy, and immunotherapy (Pathway Figure Optical Character Recognition, )
Study: PMC10375783
Link: https://pfocr.wikipathways.org/figures/PMC10375783__F2.html
